# stomach cancer (part 3 of 4)

Organism: Homo sapiens
Source: Rat Genome Database disease ontology annotations
Evidence codes: HDA high-throughput direct assay; HEP high-throughput expression pattern; IAGP association of genotype and phenotype; IDA direct assay; IEP expression pattern; IGI genetic interaction; IMP mutant phenotype; ISO sequence orthology; ISS sequence or structural similarity

A gastrointestinal system cancer that is located in the stomach.

Genes annotated directly: IAGP from ClinVar, continued:
ROCK2, NAGA, ZNF490, PPM1M, CWC22, ADSS2, ZNF358, ELP5, RASAL1, PPP6R1, HKDC1, C4orf46, SLC43A2, AFAP1L2, TRAPPC13, OXNAD1, SLTM, TNFRSF11B, TRPM2, HTR2C, RUNDC3B, FBXL2, MEIOC, POLD3, PLCXD2,
HINFP, CDC42BPA, ZNF184, LZTFL1, EXOC3L1, FAM222B, SULF1, FAM53C, UCK1, HECW2, RNF17, CCDC149, ECT2L, TNPO1, VANGL1, HSPB7, CRACD, ETFDH, PRR14L, PTBP2, USP19, ELF5, DENND2D, AKR1C3, DDB1,
LINC02389, SLC26A5, TEX264, CDC40, KDELR1, GLI1, DGKB, GSS, MIPEP, MX1, IGF2-AS, APOBEC3F, RUMY2, LGALS3, IVNS1ABP, MTERF3, IL27RA, NEB, ZNF544, ERAP1, MGAT4B, TMEM51, HIF3A, ARIH1, ZFP82,
SEC13, RIPOR1, TMX3, BZW2, CARMIL1, VDR, TMPRSS7, NDFIP2, RNF38, LIN54, TLN2, EEF2KMT, LILRA1, KIF4A, MYOM2, AKAP13, KIF5B, CACNA1E, NAA30, RTRAF, ADK, ODAD4, TADA2A, BNIP5, GHR,
TNKS, MID2, HMGN2, STAP2, NUP214, SYNJ2, NWD1, RINL, DAZAP2, KATNB1, KRT8, ARHGEF40, SLC6A13, NCAPH, IFRD1, DDX41, USP24, TMEM198, USP35, ZFYVE9, FAAH, KLHL5, TBC1D10A, THAP4, GNPTG,
KCTD18, GIPR, PPP1R12C, NR2C2, ONECUT2, TTC27, PLK2, SPIRE2, TMEM9, APOL4, BKGD, ASIC1, SYPL2, FNBP1, BCLAF1, TPP2, GLE1, USP22, AHCTF1, TNR, ERN1, HHLA2, SCAMP3, RIPOR3, GTF2B,
POFUT3, CYP2J2, ZNF598, RPS6KA4, LAMC3, MIR17HG, LCN8, CACNA1G, ARHGAP1, SEPTIN9, KLHDC8B, APOOL, TTLL11, TMEM33, MAMLD1, EHBP1L1, DEF8, CIZ1, FAXC, MCM3, RNF123, SMS, MAPRE2, CALM2, RBMX2,
SLC20A1, DNAH7, HMBOX1, USP12, THAP7-AS1, VSIG2, UBE4B, ZNG1B, SLC7A6OS, TERF2, COP1, SNRPD2, PIGK, CIBAR1, HROB, CNST, TSTD3P, IRAG1, AGMO, NOP56, MAGEC3, STRN, NEIL2, CCDC102B, WDR45B,
TCP1, PLIN3, ANK1, AVPR1A, ADAMTS6, TNFRSF19, ERBIN, SKIC8, XPOT, DNAH11, CIT, HAGH, ADH1C, C9orf78, TXNDC11, YPEL3, TEDC2, COA8, ZPLD1, LTBP1, ERLIN1, SNTB1, TGFBR3, FMNL2, ABCC5,
OSER1-DT, ATG2B, PSMA3, PEX5L, SRD5A2, YME1L1, SMG7, EMSY, NOXRED1, IGFN1, MVP, METTL9, LRRC27, MEGF11, EIF2B2, RSRC2, SARM1, KMT2A, HIVEP1, PARD3, E2F3, KRT34, DIP2B, WDR27, ENPEP,
NAB1, RARRES1, ELOVL6, ANO10, ACP2, GRIA4, DAG1, MYPN, PGD, PCYT1A, OFD1, MRGPRF, PDLIM5, PM20D1-AS1, KLHL36, GATA2, FUOM, TULP2, KLHL1, RSBN1L, HEATR5B, RGS3, PLCD1, DLAT, WDR90,
BFAR, DNPEP, ABCF3, MBNL2, CDCA2, FCAR, NT5DC2, BTN1A1, CHI3L1, MXRA8, SGF29, DNAH1, FAM91A1, MNMIP1, OSBPL5, DOCK7, YBX3, PTGES3, ABCG2, TIAL1, ASPSCR1, MLH3, PTPDC1, OVOL2, BRD7,
SLC16A8, ANP32E, TTC17, MFSD11, CD38, AK5, TCF7L2, MARK2, CD2AP, MAN2C1, TIPARP, HSPA4L, CCNDBP1, CAPN12, MTRES1, CPNE1, NUBP1, MYH10, RASGRP2, ITGB5, ATF2, SLC4A8, ATL2, SMARCAD1, NCOA3,
LCLAT1, HMG20B, MOGAT3, SAR1A, GET4, TMEM131L, CHCHD7, BACE2, GCNA, LINC00222, ERC1, RBFOX2, MRTO4, ELF1, INO80D, ZNF783, ACACA, POLM, ALPK2, ZFAND4, SLC6A3, SLC43A1, LMNA, BMAL2, ASTN1,
NHS, METTL6, NAT9, BPTF, MTRF1L, NMI, MRPS9, KARS1, RBM22, MTMR11, PROSER1, COL5A3, FCER2, PDZD2, TELO2, CFAP20, TENM1, CELA3A, CD151, GALNT13, PDCD11, HAPSTR1, AGPAT2, ACAP2, NR1H3,
LTN1, DDX59, CASP7, MYBL1, MINDY2, LRRC42, ATXN2L, ITIH6, ARHGEF37, PTPRZ1, ITGA2, SFMBT1, EIF3F, CFAP65, STOML3, PAM, CLUH, PPFIBP1, SRA1, ACTR5, IPO9, CIP2A, RGS12, MYO7B, HINT1,
AUP1, CDK5RAP3, GOLPH3, STAU2, ZBTB14, SIRPD, RELB, RAI14, RALGAPB, CEP170, CNOT11, PAGE1, KLHDC4, COL20A1, FCHSD1, RPS6KA3, ZBED5-AS1, FAM3B, VILL, SLC8A1, SAMD14, ASAH1, ITGB1, PRKG1, HDAC5,
ZNF480, CSNK1D, CYRIB, MYL1, SCD, ADCYAP1R1, DCAF11, RBL2, MATCAP2, NUP155, DENND2A, FBXW11, BTN3A3, RALGAPA1, LMBR1L, HDAC7, PSMB7, BCO1, SMPDL3B, DCHS1, TACC2, CLCC1, SATB1, QRICH2, MAP2K4,
CPAP, FADS2, GTF2E2, GIPC1, RPRD2, EGLN1, LAMC1, ANKRD17, EVI5L, WASHC2C, RPL7A, MTA2, RNF128, EDIL3, VPS51, VWA2, NUPR2, CCDC186, CERT1, NT5C2, RTCA, SMYD2, PCP4, POMP, ATG12,
ACTR8, TMEM184C, NR4A1, GPAM, FKBP7, KCNN1, POLR2G, KNSTRN, GOLGA1, UTP6, SV2B, SMAD1, MIER1, STARD13, CEP350, MAP4K3, COL16A1, IQGAP3, NBEAL2, DCK, RASGEF1C, IFI16, ERICH3, ESD, NXF1,
MUC17, RGS6, NFRKB, EEF1G, B4GALT6, NDOR1, RETSAT, CAPS2, USP48, NPC1L1, HOOK2, DCAF4, SSBP2, ESCO1, FHOD1, DARS1, ZNF208, KAT14, RPL18, GGT1, BORA, RNF11, RPS3A, RBM47, PCOLCE,
MYL12B, SETD6, ZNF236-DT, ZNF766, DNM1, SLC23A3, CHD6, PPA1, CRBN, ICA1L, NOSIP, CFAP206, KRT5, ANO8, GMEB2, ZSCAN22, TAF4, CDC25C, HLA-C, LPAR1, TULP3, LHFPL5, CTSE, FRMPD1, SCP2,
HR, LINC01600, RSRP1, VPS28, SCN3A, LINC00323, TOP2B, PSEN1, RP1L1, LAD1, ARFGAP1, LGALSL, BCAM, ROBO4, SLC2A11, PLCD3, TTC12, IDO1, ABCA8, TREM1, WDR48, NBEAL1, CIDEA, SUMO1, RAD51,
ZBED11, SRFBP1, OIP5, SCGN, PICALM, CLCN3, IGSF9, COL17A1, REPS1, GNG11, UPF1, RRP7A, ADGRV1, CPA5, SGSM1, TEFM, UNC45A, SMG5, ACVR2A, SLC25A40, FAM13B, KCNAB3, TARS1, ARHGAP22, GALNT12,
MAP4K2, SSBP3, TBC1D9, TMEM176B, RPL11, MOBP, SAMD15, SEL1L2, SLC23A1, MDN1, EEF1A1, AMPD2, ROMO1, COL24A1, KIAA0930, DAAM1, LINC03040, ABR, NCAN, CNTLN, TMEM63C, GPR156, MRPL10, QSOX2, IMMP1L,
WDR47, TMEM97, ORMDL3, HIKESHI, GADD45G, C8orf82, ZMYM1, SPDYE3, BEND7, ANKFY1, PGAP6, SHOC1, TMEM52, PIK3R1, THSD7A, KATNAL1, GCC2, XPA, CCDC34, ENPP3, CDKAL1, KNDC1, PPM1D, SNX16, UROC1,
ADAM23, PPM1H, CYP21A2, MAD2L2, PRIM1, VPS53, RNASEH2B, MMP8, SMARCD1, LILRB2, RFTN1, PRDM10, SPON1, IRAK3, CD6, SULT1B1, PRLHR, NIPSNAP3A, NRDC, SH3BP4, DPP10, OAZ2, HAUS6, PRPF19, SETD9,
UBQLN1, PLA2G15, B4GALT2, ZNHIT6, SCUBE1, UBL5, HACL1, CD1E, STUB1, YLPM1, SMIM29, SLC35B4, HLA-DOB, LMCD1, MAGT1, EGR1, DHCR24, CA9, DMC1, NCAPD3, OSBPL9, KIFC1, CHAF1A, TTC14, PINK1,
TMEM94, KMO, POLDIP3, GABRB2, IL22RA1, TRAF5, PPP1R10, THRAP3, MFSD1, EFCAB5, LPAR3, CCNY, RFNG, TBC1D15, NOP58, RNF180, ATP13A1, HSP90AA1, WRAP73, MRC2, ACAA1, RGS2, RYR1, CYBB, LRRC2,
DDX19A, ATAT1, FBXO41, FNDC3B, ZNF608, PCNX3, DOCK9, SLC1A2, GUCY1A1, NECTIN4, LCN15, GBP4, PLA2G4C, UFM1, SMU1, ZNF385D, GBGT1, THOC2, GNB2, GZMM, CNOT4, EDNRA, NPHS2, DNM3, POF1B,
PLSCR1, ETS2, NFATC3, CCR7, IWS1, LGSN, PPP4R3B, CHUK, GRM7, DONSON, AP4M1, MCM10, KCNT1, RC3H2, TYMP, RNF144A, COPA, PTPRE, LCN6, DCDC1, SLC36A1, HSCB, ATG5, USP20, ST8SIA6,
AGR3, NBPF3, XIST, MAN2B2, BARX2, AQP7, ACP6, CNNM2, LRIF1, AP5Z1, RASGRP4, CCM2L, KLC3, FXYD3, DDX25, OTOA, FMO4, WDR6, SLC30A8, SENP5, PARP9, TMPRSS4, TJP1, ADPRM, ERMP1,
KIAA0586, NUCB1, ZNF391, CUL3, CAGE1, IGSF1, LIMCH1, MAPK8IP3, SNAPC4, HSPA14, MYO5C, ZNF276, PIGO, RIGI, COL15A1, GTF3C3, MBD6, SDE2, UQCRC1, ABHD3, GAS2L1, MPRIP, STARD7, HLA-B, CASK,
EIF3A, PHAF1, SPEG, SRBD1, CDH18, CDC42BPG, BUB1B, RABGGTA, KLHL17, CCDC9, ARHGAP4, ABCB6, PIAS1, ADGRG6, UNC50, MUC5B, AGBL1, ZWINT, JMY, FAM13A, PTH1R, MCTP1, SYVN1, RCOR3, AWAT1,
KANSL1, FBXO16, COMTD1, VPS37A, NAXD, ZNF3, COL11A1, MOG, CFTR, LDHB, CTDSP1, LTBR, ARL4A, NPSR1, HPX, PRG2, PIK3CB, RTCB, SFI1, CNOT3, RLIG1, GIMAP4, RASA3, CUL4A, MCM6,
PAG1, RPN2, BCL3, TXNL4B, AMZ2, SMC6, CTNND2, VPS39, MOCS2, RGL4, WDR41, HSPA4, RPS8, NIT2, TRABD, NENF, ACSS1, MAN1B1, NUMBL, DNTTIP1, IRF2, DLL4, RAI1, RNF150, CHORDC1,
ZNF235, ZGRF1, MTCH2, TMPRSS5, MAST2, EFCAB13, TTLL2, FAIM2, CCDC47, MCM4, BDNF, HELQ, BCL2L12, ZEB2, DHDH, XRN2, ERBB4, IL38, CLPTM1L, ATP11A, ERGIC3, PDK4, USP37, ZNF558, PAPSS1,
SP1, MAP3K6, PTK2B, CDH10, HEATR5A, TBX1, PLEKHG7, ACBD4, CHD7, MCOLN1, DDX5, NTRK1, TMEM131, MORN3, DNAH12, DOCK5, GSDMA, ZNF143, ODR4, ASNSD1, BLTP3B, TYW3, GNAI2, TSEN34, CACNA1D,
BRWD1, ARHGEF10L, DNAJC7, PGBD2, SUMF2, ACOX1, CEP164, TPT1, LRP1, OBI1, SCRN3, ANKAR, ALOX12B, ABL2, SNX25, GOLM1, ZFAND5, TUT4, SNHG5, GPR107, UPK3A, PLXNA2, NXF3, RBM12B, TMC2,
SHQ1, PLEKHA5, ZFP30, FKTN, TPH1, THUMPD3, INTS13, SRMS, ZNF207, PRKG2, SLC9A5, FAH, NFKBIE, OSER1, APOL1, ITIH4, NTMT1, DGCR6L, TSPAN8, PSD4, MADD, WDR49, FBXW9, CDC5L, MAP3K4,
CBX8, MANEA, ADGRG4, PIK3C2A, CSK, KEAP1, FAM114A2, ITGAX, FHIP2B, GOT1L1, EIF3I, PEX5, LPCAT4, TMEM171, AGA, CCDC14, PPP1R14C, ADGRE5, RBPMS, DDIT4, ZUP1, H6PD, UBASH3B, MED8, CD163L1,
CD80, SAP30BP, EXO1, TEX12, ADTRP, UIMC1, CCT6B, VAV2, TMPRSS6, TGFBI, PANX1, HIP1, WFDC6, IL17RD, MRPS25, MALT1, CNKSR1, LIMK2, NSMCE4A, DDX21, GTF3C2, DHRS4L2, SAGE1, LAMP1, CRACR2B,
MCM3AP, AFAP1, UNC5C, OCIAD2, OTOP3, BIRC2, GRIN2C, ADAM22, ACAA2, SLC10A2, B2M, LGALS9, ADCK5, SLC38A11, TEX9, RNF214, GLIS2, LBP, CAT, LYZL2, TLR5, F2RL1, RFX3, HSPA12B, ELOB,
CPS1, ZMYM2, LINC00957, SLC39A7, LRRC37B, NFYA, LMNB1, ZMPSTE24, SLC25A12, MCF2, EPHB4, CERS5, UQCRQ, TPCN1, TAPBPL, CLCN6, DDI2, PUM1, KIAA1958, MAP3K7, KCNA2, NFIB, TRPC4, VEPH1, CHMP4C,
DUT, RYR3, EIF4G3, BBX, HIF1AN, TPTE, COL11A2, MYO19, ACTR3B, MCM7, NR1D1, FBXO2, ETF1, PHACTR2, KDM6B, NHSL1, DAP, CSNK2A2, ATP6V1G1, CACNA2D3, MEIOB, DCC, IL19, RNF44, RING1,
GPAT3, CNPPD1, DHRS7, ZFX, PLEKHA4, ST3GAL1, KIF3A, JOSD1, MFSD12, MAPKAPK2, MDM2, HDGFL2, FRMD6, GOLGA5, NT5C, PHRF1, TMEM44, NEGR1, PIP5K1A, C1QTNF2, PRDM9, KLC1, TULP4, CCDC154, NPL,
CHN2, SNTB2, SIRT7, RNF111, SH2D4A, NUFIP2, NOC3L, DMXL1, SYBU, GALNT7, CDKN1C, CYB5R2, HERC5, LGALS1, KRTCAP2, NOS1, PCID2, DDX6, AMFR, PLCB1, SRR, TRAP1, NLRP5, DAGLA, MARK4,
ELP2, CYTH1, COBLL1, AKT2, BCL11A, ZPBP, NCKAP1L, ERCC8, VGLL2, ABCG5, CBX3, RPS6KA1, SAMD9, FRS2, MTMR14, PAQR6, WDR12, TTC5, TRAF7, AL031121.2, AP2A1, SLIT1, PSMB4, ZNF227, TTI1,
QSER1, SIX4, MOB3B, SMYD4, IL1A, GIMAP6, PDE2A, RGL1, CD109, GTF2H4, LARP7, H1-10-AS1, HSPH1, UTP25, FKBP8, TNFRSF10B, NRCAM, CCDC144A, ALAD, AMY2B, ANAPC7, ZNF536, SPDL1, C3orf18, GART,
MEF2D, HERPUD2, B3GNT8, SGIP1, ADAM9, VPS26A, USP9Y, BRS3, STYXL1, SPINDOC, ABO, BTRC, WWC2, LAPTM4A, CNTRL, PPP1R12A, LOXL3, ACRBP, SF3A1, WDR91, HOPX, EPC1, COBL, ZNF445, KIAA1549L,
PRKX, EEF1AKMT2, LGMN, INPP4B, ITPRIP, SH3PXD2A, PLAC9, COLGALT2, LY6S-AS1, BROX, MPPE1, H2BC12, AP2B1, DPP8, TLL1, CHD9, ICA1, RGS11, MEPCE, ARHGEF16, ARHGAP17, GARRE1, NHLH2, AFF1, VAV3,
PCDH17, PCDH9, FAABTP, BORCS5, CILP, STAT1, RWDD4, ZFPM1, STK36, NCEH1, NELFCD, MTERF1, PTPRB, UBE2Q2, PRRC2A, TAS1R3, SEMA4D, ABCE1, MKLN1, INPP5K, SENP6, ADARB1, VPS50, GALNT1, TRIB1,
SEMA6C, JMJD8, LY9, SREBF1, IL2RB, OSBPL7, IMPACT, DHX8, ABCA5, SLC1A7, IBTK, LAMB3, HOOK1, ALKBH3, NIBAN1, AASDH, CCDC158, ASL, SULT1C2, ZNF217, IKBIP, PTGS1, APEX1, CRTC2, SLC38A2,
SCNN1A, ZNF410, RAB3IP, COL14A1, ST6GALNAC2, TMCC3, EFEMP2, POLA1, FBRSL1, NLRP7, HPSE, SEZ6L2, STK39, ZRANB1, RUVBL2, ATAD2, CCDC63, CTU1, TAF2, TMED6, VPS13C, RMDN1, CDK15, GPSM2, STARD3NL,
MOCOS, LHPP, RELCH, SPEN, PHF19, PGR, WASF3, COPG1, SPPL3, OPCML, SP100, AMN1, APOL3, EIF3D, GZF1, UBA3, BHLHE40, NCAM2, TRPV3, TMEM106C, GABPB1, CACNA1B, RHOV, FLT3LG, PSME4,
STIM2, ZAN, ABHD10, AMER1, ABTB1, SKAP2, ARPC1A, KDM8, EIF1AY, RIT2, TTC13, ZNF419, ADCK2, RGL2, NAGK, HDAC9, NLRP6, VIP, CDK1, PTPRM, MIS18BP1, RBM6, TRMT2A, EXOSC10, SIDT2,
C8orf74, ZNF106, L3MBTL2, PSMD8, DAP3, RBBP6, AHI1, HPRT1, AOAH, CLSPN, TNRC6C, DBNDD1, FAHD2A, SLC25A26, EPS15L1, DPY19L4, SAT1, RAB12, ZNF696, STAT4, AZIN1, OCIAD1, CCDC28B, RANBP3, DHX57,
GNAT2, TM7SF3, ABCA2, REG1B, TMEM266, TMEM38A, PLK1, UBXN7, SPA17, GCAT, STX6, SLC6A20, SNCA, RBL1, APPL1, SORCS1, DNAH5, DNAH14, TAF1A, REC8, RYK, RNF216, CCDC74B, HSBP1, SPAG4,
SHANK2, RAD9B, DCST2, BAIAP3, PDE3B, ZMAT1, RELA, SCRN1, NIF3L1, ABCC1, COA6, NUFIP1, TP53BP1, EHMT1, FOXA3, TTC23, TRAFD1, RNF145, PRPSAP2, METTL13, PKP3, SLC10A7, DENND4A, MROH6, ZNF175,
COL19A1, EVA1C, NEK1, ARHGEF4, CSNK1G1, GRIK1, HCG9, TEX29, CHRNE, B3GALNT1, TMEM41B, COL18A1, LMF2, PRRC1, COL9A1, PSMD6, POLR3E, CFAP221, TENT4A, RDH13, CEP89, RIPK2, FCRL1, GLI4, PIAS4,
PKDCC, HDHD2, MRPL9, GRB14, CHMP4B, RNF39, ZNF226, TUBGCP5, DAGLB, GTF3C4, TACC3, RPAIN, CNOT6L, MCM8, EVC, LUC7L3, ZNF724, AKAP8, ZBTB17, FAM90A1, RRAS, NPR1, CASP8, FBXO5, MRPL53,
CD63, TAF15, TGFA, KIF13A, RAB3GAP1, NDC1, PIK3C3, ARHGAP45, FBXW5, SND1, AKAP8L, ZDHHC8, RFC1, CTNNA2, ABHD16A, CST4, TRMT61B, DAPK3, SLCO3A1, RAVER1, AATF, ZNFX1, ACVR1, FBXO22, GRTP1,
ACLY, CFDP1, TTLL9, ASPH, GPRIN2, TRAPPC1, USP31, FAR1, TNFAIP1, DNAJC10, JHY, ARRB1, ZMIZ2, BPI, WDR54, GNA12, PPP5C, ELF3, ABCA7, IFI44L, CD180, TCERG1, IRAK2, GRID2IP, EAPP,
CTU2, AGAP3, CPAMD8, TECPR1, EPB41L1, ANKRD46, ANO7, CMTM6, PFKM, ZBBX, NFYB, PLXNA3, TMEM91, E2F7, LILRB5, HEATR9, CUL5, PFKFB3, PEX11G, HM13, CARD6, EMC9, LRRFIP1, KATNA1, SEC31A,
ENTPD2, NEK8, SLC6A7, ATP8A1, RASGRP3, ITGAE, RTF1, DGKD, TRRAP, ELOVL2, MELK, REM2, NOC2L, BCAT2, TNFRSF10A, PDS5A, DPP7, CD36, NEURL3, TNS2, IL4R, TARS2, MAP4K5, GRIN2D, DTX3,
ALOX15B, MON2, CPA2, MCM5, GPR108, HEPH, DOK3, VDAC2, TMEM106B, TEX2, SQOR, MAGIX, PHF20, RNF157, PLSCR4, GGTA1, TRMT2B, COL5A1, GAK, PSME3IP1, SARDH, TMEM273, EEIG2, ARHGAP20, POLR2E,
VDAC1, CEP131, FOXO1, SCAF4, SEMA3D, UBASH3A, SLC24A4, MAGI2, TRIM17, ZCWPW1, CDH17, WDFY4, CEACAM5, NT5DC1, KDELR2, ZMYM4, RAB22A, ATP2B1, DNAH17, AGO3, FIS1, CCN1, FCGBP, TYRO3, SUCLA2,
UTY, SATB2, ATP6V1C1, PRR3, CCDC50, KRIT1, RCN1, SLC43A3, FGFRL1, LYPD3, MTX3, MFSD2A, BRD8, SRRM2, TMPO, PRDX3, TUBGCP4, XIRP2, EIF3M, MINDY3, DDX4, RBBP7, TBC1D5, C9orf72, MDGA1,
SLC33A2, MXI1, RBM19, B3GALNT2, SRPRB, POLR3H, ASH2L, RILPL1, KBTBD4, ATP5MC3, FRG1, UGGT1, CDH13, LYAR, CTCF, PER2, MYO3A, PSMD3, SLC6A18, RAB11FIP4, BNIP2, AKIP1, BLM, ATP6V0B, ILF2,
MOB1B, PRB3, TAF6, ITGB4, SLX4, CDH8, UCP3, LINC00954, ANGPT1, RERE, FANCC, YTHDF2, HS1BP3, KPNA6, FRMD5, TCP11L1, DHX16, KIF15, RPL35, PTS, INTS7, CXXC1, USP10, ANKRD36, PLEKHG4B,
SH3BP2, ERH, PKD2L2, NCLN, GMPR2, STAB1, SCML2, CDKN2AIP, ERG, GAS7, BRF1, GGCX, SNX21, PTPRN2, FAM135A, TBPL1, NOL7, NPC2, STX1A, NDUFAB1, ANKRD30BL, RPL39L, EPC2, GABARAPL2, PSORS1C2,
DDHD2, DKK1, CDH9, CROCC, NDUFS6, ARFGEF1, EXOC2, IL4I1, SYCP3, IL33R, ANKRD6, HNRNPA1, VPS4A, ATAD5, CDC123, SLC16A7, GHDC, SEC24B, DDX3X, SLC49A4, RPL9, AQP8, MED12L, SH3PXD2B, CFAP53,
CYP20A1, TRPT1, USP32, ERO1A, ITPR3, ZFYVE19, FN1, PGRMC1, ZSCAN2, OGFRL1, CPTP, TTLL5, PTPRA, SERPINE2, MAP7D1, TENT4B, EXOSC1, SLC9A7, ANK2, UFC1, DOT1L, VLDLR, TBL1X, CCDC38, ENOSF1,
FBXO15, RABEP2, ADIPOR2, MTHFD1L, SUSD2, GCN1, MAP7D3, PMPCA, TNIK, BBOF1, DUSP11, TRMT11, MT1G, SHPK, RAPGEF1, EVI5, SQSTM1, MLXIPL, SYNE3, PRNP, ASTN2, FAM81A, CSMD2, PRR11, FAM3D,
XPO4, ANKRD26, GPX7, RNF213, YIPF3, SEPTIN6, NUP35, CCDC33, CD5L, PLOD1, RNF135, ADGRL1, DPP6, CRYBG3, TMEM120A, SUPT6H, ADAMTS19, CAMSAP3, PIWIL2, EXOC3, GCSH, CCDC12, ELL2, NUP153, ZC3HC1,
RRAGB, MRPS15, KRCC1, RALY, GRIN3B, TRIM33, GINS1, CZIB, ZC3H15, STRBP, ARAP3, ZMIZ1, KDM5B, UBA6, CAPRIN1, MOK, SLAMF9, RRP1, TMEM63A, SCYL2, CDH20, CARF, MRS2, SEMA4A, FBXO8,
TRDMT1, S100A13, NIBAN3, MPHOSPH8, CTDSPL2, PRDM2, SGTB, TTLL10, MTHFD1, MED25, SLC12A8, POLR1B, CEP78, SUPT16H, PAPLN, SLC13A3, ZBTB47, RAPGEF4, ZFHX4, SNX6, PID1, SCAF8, SVIL, GOT2, OTUD5,
GRSF1, RNF40, FLT1, FAM234B, CCL20, STC2, FLOT2, PDXK, ECD, TMC8, PRKG1-AS1, LTK, ZNF334, LRP6, MRPS23, DSCAM, PORCN, ELMO3, CDC45, STRN4, HEXD, ARHGEF1, WDR17, ZNF800, TNPO2,
CLK2, HMCN1, NASP, FAM193A, SH3D19, FDFT1, NCAPD2, CAMSAP2, TMPRSS15, INTS6L, OCM2, MAP4, RNF114, EPHB2, SPATA17, ASH1L, ING3, SMURF2, ACSM1, CDC42, KMT2E, ADAMTSL1, ADCY2, STK11IP, NLRC4,
GRK5, NOL10, PRRC2B, PIK3C2B, SAMHD1, KLK4, MRPL35, TSNARE1, ZDHHC20, MUC13, NOMO1, NARS1, ABCB8, RND3, HSF1, PLAUR, AGO1, WNK2, GAR1, SDK2, ZFTA, RPL34, VANGL2, ZNF280D, ART3,
CNNM4, IGSF10, PPP1R16A, ARMC9, HAAO, HELZ2, CMAS, ATP9A, CCNL1, BCL9L, SEC22C, SLC5A5, SYMPK, TTC1, TMED10, CELF3, ZBTB40, RPL41, ENTHD1, HPCAL4, C1QBP, RFPL2, TDRD5, LGI3, TMC6,
DPY19L2, IFT27, ZNF69, NAPRT, IGSF9B, CDK18, TEAD3, SLC15A2, VSNL1, RPL38, DCAF12, STRC, SLFN5, TRMT1, EIF1AX, ZBTB32, WRAP53, TUBA1B, IGHMBP2, HECTD1, SYNPO2, ZGPAT, PLXNB2, VCAM1, TIAM1,
NKAIN4, GTPBP4, SH3TC1, SBNO2, WDR31, REV1, PDSS1, GATD1, ZNG1A, WBP11, XAB2, ABHD12, TIPRL, CCDC18, SNX29, TRERF1, CLEC16A, C19orf47, INTS2, DRC8, AQP9, ATP6V0A4, GALNT2, AIMP1, CLSTN2,
CDHR2, KLF2, MARCHF5, EXT1, ARB2A, LINC00276, CEP128, SMC1B, INPP5E, MUC6, ARK2N, CABLES2, MLKL, DNAH10, KIF14, NAA15, MFSD2B, OXSR1, SIAH3, GPLD1, KCNK6, EPG5, ITPRID2, RNF130, LINC00922,
NAALADL2, DYNC1LI2, R3HDM1, NUDT16L1, FERMT1, MMUT, NANOS3, DGCR2, C15orf40, EIF4EBP1, KHDC4, CHL1, PSD3, CHIC1, GEMIN7, LY6G5B, TMEM167A, G2E3, ZC3H12A, DAPK1, GLYR1, DNAJC22, FERRY3, TRABD2A, PRDM8,
CARS1, RSPH1, RAB23, CNOT10, CEP44, KRT2, RER1, SLC4A3, COL6A2, LINC00319, SLC20A2, GABRR2, FBLN1, TCTN2, XRN1, BAHCC1, EFCAB7, SEL1L3, NKAP, MST1R, ANXA5, SUPT3H, AGBL3, GAB2, EVL,
LAP3, CASD1, NFKBIZ, CLGN, XKR3, SESTD1, PMP2, CLASP2, HNRNPDL, CCND1, PLB1, ARL14EPL, GFPT1, GYS1, PSMD1, SH2D6, NDUFAF5, SLC25A13, FMR1, USP47, PEX19, KLHL21, RPL3, ETFBKMT, HEPACAM2,
FPGS, WWC1, NDUFA9, DHX37, COQ3, BIRC3, PRKCA, TANC1, SLC12A2, ZNF606, PHLDB1, PRXL2B, PLEKHH2, MAMDC4, TNS4, ULK1, TBCCD1, FGF14, ENOPH1, LAMA1, ALDH16A1, CEP97, RPS27L, RMND5A, SORBS1,
INTS6, FOSL2, FARP1, ARHGEF17, DGKH, CR1, NPM1, PIERCE1, RAD18, RASAL2, CYP2C19, TMPRSS2, UBE3C, KDM3B, KSR1, DDX55, AAK1, CATSPERG, APLP1, ARHGEF18, NABP2, DRC11, NCKAP5, CFAP100, UBE2R2,
PRMT3, DDX1, C8orf33, LARGE1, DESI1, CEACAM3, RNF5, DET1, FKBP15, SLC26A11, SYCP1, TMTC4, POU6F2, GALNT5, CEP162, STK38L, PNISR, CPA3, ITIH5, MAGOHB, PLEKHG1, DDX60, CALN1, PROKR1, MTAP,
TCF25, C1orf146, ESYT3, TNNI2, CBLC, ELL, FGD5-AS1, B4GALT5, MAPK15, ESYT1, HBS1L, PGM2, RNF217, TSHZ2, TMEM135, ARHGEF25, CEP85L, HTRA3, DAPK2, ABCA10, THUMPD2, BICRAL, ANKS6, DHDDS, CDKL2,
SLC38A1, URM1, DOLPP1, TP53INP2, C1orf198, SFMBT2, U2SURP, RANBP9, PDIA4, OTUD7A, ACTL8, PDE8B, NR1D2, GRHL1, ABLIM1, PLA2G6, PCDH18, NPC1, SFSWAP, OGG1, ANKRD23, PUS7, RAPH1, POLR2B, TMEM222,
RHEB, MYB, GMPS, GPI, EPRS1, DDX11, NCOA5, BAIAP2, CHD3, SCAMP5, DSC2, ZNF738, PASK, GYS2, NLRP12, GALC, PDIA6, EEF1D, QKI, MSL3, DOP1B, FCHSD2, MOV10, AMPD3, HOTAIRM1,
SEC24C, RETREG3, KPNA5, KDM4C, XPO6, NFATC4, TRIM41, OPHN1, PIK3IP1, VSTM5, NEK3, ZC3H4, FAT1, ARHGEF2, SEPTIN11, TPGS2, ZNF777, CYFIP1, PTBP1, SLC4A2, TRIM31, PSAT1, KIFAP3, FOXP4, IDNK,
ALDH4A1, SPINT1, HDDC2, MGA, ANXA6, B4GALNT3, DEK, ZNF333, RNF227, MMEL1, AP1B1, RFX7, IL1R1, VPS41, NDUFAF7, KIF20A, ZNF546, FLVCR2, TEX10, USP34, ANKRD42, SH3RF1, ANGPTL4, C1RL, LMBRD2,
PARD3B, ALDOB, SMARCA5, PDE1C, POLR2A, PRRC2C, CSMD3, MUS81, SPTBN4, PCDH11X, ITIH1, FBN3, SRP68, GMIP, PDE9A, GSTO2, BLTP1, KATNBL1, ELFN2, LPCAT1, CENPT, KDM2B, FRK, CCDC120, SRGAP1,
TARBP1, PAN3, TBCB, MED15, IL17RE, NMT1, TAP1, AKR7A3, PABPC1, SIGLEC8, RNF14, ANO3, ELP1, CAMKK1, ARHGAP10, VMA22, KIF2C, STAT5B, TBCD, APBB2, CYBA, PBDC1, ERICH6, SUSD6, ACHE,
KLRD1, C1orf159, MYBBP1A, UTP18, WBP2NL, CD200R1, MBOAT1, XRCC6, USP13, OGA, NOP14, PCMTD2, PREX2, TIE1, CCDC83, SAMD9L, ACBD5, TNRC6A, FSIP1, TMA16, ADGRE2, EHMT2, MECOM, ZNF274, NDUFS4,
SSRP1, ARHGAP29, PVRIG, AK7, TRIB3, NRK, PHLPP2, ISG20, ATG9A, LENG8, HGS, ASB2, SIPA1L1, OPA3, RIN1, TMEM59, PSMD5, DMTF1, PPP1R14D, ABCA12, NPNT, NUDT16-DT, CNOT12, RBBP4, WDR43,
CA5A, ANAPC15, NDUFAF6, SLC22A10, NPAT, PIH1D1, IL34, EBF1, NUDT1, ALDH1L2, AOC1, PRKCD, SPDYE5, EME2, DCUN1D2, CAMTA2, COLGALT1, TIMM10B, MARF1, GNL3L, FMNL3, SYAP1, NFKBID, ITGAM, ITGA3,
DHPS, EDN3, MVB12B, DUOXA1, CEP290, CAPZA1, TUBE1, NDUFC1, SLX4IP, EFCAB12, MS4A13, ETV1, AP5M1, FAM184A, ELMOD2, WDR7, OPLAH, PGM5, ZNF827, ST7, HOXD1, SLC39A6, FXYD1, FUS, BTF3,
PPARD, CPD, SC5D, NPHP1, PDIA5, CD58, MGAM, CLK4, WDR33, SOX5, PRKCSH, RAB27B, ZCCHC7, TRIM28, SRRT, TCEA2, GRIN1, UEVLD, ALS2CL, DPP9, IDI2-AS1, PHC3, EIF3B, RASSF4, GARS1-DT,
TPRA1, FKBP5, EPYC, TJP3, STAG1, MXD4, COMMD4, C2CD5, BAZ2A, GGNBP2, TBC1D8, RAB35, SUN5, TAC4, DIDO1, MICAL2, OTUD6B, CSDE1, UTRN, FBXL15, MAST3, CTTNBP2, CPSF3, LRRK2, FOXJ2,
DPH3, HLA-DMB, PRPF6, GKAP1, NKIRAS2, HPCAL1, INTS4, VPS16, SRPK1, PAQR3, COL22A1, GLIPR1, TMEM243, SCARF2, COLQ, CDCA7, WAC, PKHD1L1, SMYD1, ASMTL, ITGB6, EXOC7, EPB41, AGPS, LPIN2,
SIAE, GIGYF2, PPP3CB, LZIC, NEDD4, S100A10, KLHL25, PBX4, SPCS2, MARK1, PRUNE2, MFNG, MOXD1, MICALL1, PANK1, ITGA7, IL18BP, HOXB9, TMC4, REXO5, SLC22A14, ACAN, CMYA5, EMC2, UNC5B,
EXOSC9, RBM10, ABCC10, CASP4, ATP6V1C2, MBD1, ALK, GABRA5, CNDP2, ZNF79, ESCO2, CAPZB, PLPP1, KLF4, SLC12A4, H3-3B, DNAAF10, POGLUT1, ZFAS1, SLC7A2, AIFM2, LRRC49, ACTR3C, CNP, SYT10,
DNALI1, STK25, ERP27, ADRM1, SNRNP27, BUD23, DNAJC17, ENGASE, KCNK9, MTCL1, LMNTD1, NDUFA11, BDH2, TMEM278, CLCA1, EPB41L4B, DTWD1, CCDC17, DOP1A, VPS36, PTPRR, ALDH1A1, USP43, EHD3, CASP6,
NUP160, LOC286359, EDEM3, PLCB4, SLC4A4, UNC13B, ALG13, MYH7, SCAPER, OTUD4, FHIP1B, VPS54, PCCB, PCYOX1L, PRR5L, SLC7A7, KRT7, NR2C2AP, POLQ, PLPBP, UNC45B, GIT2, SESN2, TRPV1, SNX13,
EIF2D, TNC, PHF10, SLCO5A1, DNTTIP2, FER1L6, SPATS2, TAF1C, SMG1, APBB1, MISO1, STXBP5L, TLN1, SASH1, FSIP2, PCDH10, DCTN6, KCNJ15, ELOVL7, OBSCN, CFAP91, CDC16, CELSR1, PCSK5, TIMM17A,
MBP, SLK, CDIPT, RPL6, PROM2, PI16, CYP2S1, PFKL, SUCO, CHD4, SYDE2, SRP72, PLEKHA2, SKP2, HNRNPA2B1, PRPF8, PAPPA2, SHLD2, CALM1, TAFA5, HCFC2, AKAP10, FCGR2A, HIVEP2, RANBP17,
UBE4A, POU5F1, SRSF4, PARP4, SNX10, MRPL14, PDS5B, RFK, CASP1, CUL7, PDZD7, RACK1, NRP2, ROBO1, ZYG11B, SLC5A11, UGDH, CNBD1, NBR1, TFDP2, FANCG, FER, LRRC47, NUP50, PANX3,
NSD2, CASS4, RABGAP1, CSDC2, PUM2, STS, SLC38A7, AKTIP, CDS2, ITPRIPL1, ARHGAP31, SNRPC, PRPF18, LRRC45, NUDT13, ADCY9, NEK6, DLG5, DENND6B, ELAPOR2, MRPS18B, CDH3, FAM3C, IMP4, SEC61G,
ATPAF1, MAP3K9, CHMP1A, PTPN4, MBD5, DLGAP1, PPP1R7, TCF12, STAMBPL1, TK2, OSBP, ARHGAP21, LAIR1, RSPRY1, ADAM20, MOB3C, MLLT1, ZNF624, ATP11B, B4GALT4, CALU, MAPKAPK3, PLPP2, RAB11FIP3, TCOF1

Identifier: DOID:10534
Synonyms: cancer of stomach; gastric cancer; gastric cancers; stomach cancers
Parent terms: is a gastrointestinal system cancer; is a Stomach Neoplasms
Child terms with annotated genes: diffuse gastric cancer (6); cardia cancer (2); stomach carcinoma (93)
